Set: pyrimidine ribonucleotide biosynthetic process (GO:0009220)
Species: Caenorhabditis elegans
Database: WormEnrichr library Coexpression Predicted GO Biological Process 2018
Set type: genes predicted for the term from their co-expression with genes already linked to it

Genes (200):
aat-4, aat-6, abhd-3.2, acaa-2, acox-1.2, acox-1.4, act-5, alp-1, asg-2, asp-13, atad-3, bas-1, bckd-1A, bckd-1B, bus-24, C01G10.7, C11D2.4, C45E5.1, cblc-1, cdkr-3, cept-1, cht-4, ciao-1, col-120, col-14,
col-153, col-48, col-73, coq-1, coq-5, cox-15, cox-17, cpr-5, cri-3, ctsa-1.1, ctsa-3.1, ctsa-4.1, cyn-3, daf-22, daf-31, dars-1, ddl-3, ddp-1, dpm-1, dpy-13, dpy-4, dpy-5, drd-1, ech-5, ech-6,
ech-7, eelo-2, elo-2, elo-5, elo-6, erfa-1, etfa-1, F09E5.3, F32H5.1, F37F2.2, F40A3.3, F46B6.6, F56B3.11, fars-1, fars-3, fce-1, fitm-2, folt-2, gale-1, gas-1, gly-5, grd-5, gst-10, gta-1, gtf-2H4,
haao-1, hach-1, haf-4, haf-6, haf-9, hmt-1, hphd-1, hut-1, hyl-1, ife-1, K02G10.5, K12H4.7, kat-1, ldp-1, let-754, lon-3, lon-8, ltah-1.2, mai-2, manf-1, mans-2, mcat-1, mpk-2, mppa-1, mppb-1,
mrpl-11, mrpl-16, mrpl-2, mrpl-20, mrpl-24, mrpl-39, mrpl-47, mrpl-58, mrps-12, mrps-15, mrps-18B, mrps-7, mrps-9, mtrr-1, mtss-1, nars-1, natb-1, ndab-1, ndua-7, ndub-3, nduf-6, nduf-9, ndus-8, nduv-2, nhx-2,
nspg-6, nud-1, nuo-4, oatr-1, odr-4, pars-1, pas-4, pas-7, pept-1, pfn-2, pfut-1, pgk-1, phb-1, phb-2, pmt-2, prdx-6, psme-3, pst-2, R07E3.1, R09F10.1, R102.4, rol-6, romo-1, rpl-10L, rpl-14,
rpl-15, rpl-22, rpl-26, rpl-3, rpl-31, rpl-34, rpl-35, rps-14, rps-15, rps-16, rps-19, rps-23, rps-27A, rps-3, rps-5, rps-7, rps-9, sams-1, set-27, sid-2, slc-25A10, slc-36.2, sod-2, spl-1, sptl-1,
sqt-1, sqt-2, srf-3, sucl-2, swt-7, T02G5.7, T06A4.3, T27E9.2, timm-23, tin-13, tomm-40, tufm-1, tufm-2, ubq-2, ucr-1, unc-27, wah-1, Y116A8C.30, Y22D7AL.10, Y37E11AM.3, Y47G6A.19, Y53G8AR.8, ZC434.9, zip-3, zipt-13
